Disease: Malignant tumor of parathyroid gland
Species: Homo sapiens
Database: DisGeNET, all sources
UMLS: C0153653
Class: Neoplastic Process

Score below 0.1, mostly text-mined (13):
- CDC73 (cell division cycle 73)
- MEN1 (menin 1)
- PTH (parathyroid hormone)
- RET (ret proto-oncogene)
- CCND1 (cyclin D1)
- BRCA2 (BRCA2 DNA repair associated)
- CDKN2C (cyclin dependent kinase inhibitor 2C)
- EGFR (epidermal growth factor receptor)
- PTMS (parathymosin)
- TERT (telomerase reverse transcriptase)
- EIF4EBP3 (eukaryotic translation initiation factor 4E binding protein 3)
- THRAP3 (thyroid hormone receptor associated protein 3)
- SMUG1 (single-strand-selective monofunctional uracil-DNA glycosylase 1)
